Organism: Homo sapiens
Source: ChEA3 tissue library, fibroblast
Content: genes co-expressed with the factor in samples of this tissue

Co-expressed genes (300):
SLC75A1 CAPN1 UBALD1 SDF4 SGTA MAF1 SCYL1 TMUB1 STUB1 STARD3 SCAF1 PFN1 TMEM184B FPGS LMF2 AKT1S1 CLPTM1 TP53I13 FBXW5 GNB2 ZNF865 INF2 PNPLA6 CORO1B HGS
GPAA1 SCRIB CIZ1 BTBD2 GRINA ATP13A1 TSC22D4 ZYX HMG20B RBM42 MED16 LRFN4 SORBS3 HSPB1 MAP2K2 CHMP1A BSG ADAM15 ARHGDIA ZBTB45 FAM234A SMARCB1 ANAPC2 CPTP AP2A1
TMEM115 KLC2 ERF SHARPIN KLF16 REXO1 GPS1 ZNF598 NELFB SF3A2 TRABD PLOD3 CDC37 TRAF7 RAB5C TMEM259 CRAT ARL6IP4 CIC PPP1R12C RAB1B PPP6R1 INTS1 ZDHHC8 CCDC85B
RAB11B FASTK RAVER1 CCDC124 EIF5A CDC42EP1 FLII COPE UBTD1 EHD1 PPDPF PTOV1 NR1H2 NUCB1 IMPDH1 PLPPR2 NAPA ZC3H3 MGAT4B PLXNB2 SLC25A39 PDLIM7 DGKZ MAP7D1 ELK1
GPR137 RNH1 CD276 USF2 RNF126 FBRS UBA1 NPDC1 TBC1D17 VARS1 SLC4A2 MINK1 DVL1 BCAR1 TMEM250 SLC39A13 GRN CDIPT CEP170B DPP7 RELA SHISA5 SLC2A4RG MCRIP1 KEAP1
TNFRSF1A CDC34 CHTF8 PPP4C SLC52A2 ATAD3A P4HB MRPL12 CCDC106 PRCC TELO2 TSPAN4 PES1 PSMD3 KDELR1 GRK2 DOHH MIB2 CAPN15 PFKL TAF6 MLLT1 EHD2 ARF5 RIC8A
MTCH1 TFE3 CRTC2 HDAC10 GDI1 RIPOR1 ZNF358 FSCN1 EFEMP2 ATN1 MRPS34 RHOT2 PSKH1 SRM COTL1 PIGQ ZNF628 SF3B4 RTL8C HOMER3 VAT1 CPSF1 RPS6KA4 MXRA8 PRKCSH
FAAP100 RFNG PLEC AGPAT1 ATP6V0C LMNA NECTIN2 NDOR1 PRXL2B FURIN EML3 PLD3 TAB1 CHPF MTA1 MED24 AGPAT2 AUP1 GIPC1 PPP5C TBL3 FADD RIN3 GTPBP6 NSMF
IDUA ADISSP NFKBIL1 PIEZO1 TMEM256-PLSCR3 GAS2L1 IL17RC WIZ STRN4 PCNX3 SLC35B2 PCBP1 MLF2 ZMIZ2 MRPL4 SNAPC2 BAG6 CLTA RAI1 LZTS2 RBCK1 TRPC4AP IRAK1 PPP1R9B TMBIM1
PIP5K1C GNA11 KCTD5 ZNF205 SCAMP4 CSNK1G2 FKBP8 EGLN2 ENTPD6 BIN1 ABCA2 TMEM109 MGAT1 PYCR1 SIRT6 GPC1 AAMP TMEM129 SLC39A1 MED15 MYDGF PKN1 CLUH BOP1 RAB35
TWF2 EVI5L DAP ATXN2L TPD52L2 ACADVL RARA LMAN2 CLSTN1 CYB5R3 UBXN6 MED25 TSSC4 TNIP2 ARAP1 FZR1 TYK2 TICAM1 GIT1 PGLS PRR12 PLOD1 WDR18 MAN1B1 CHERP
TGFB1I1 E2F4 SLC38A10 ADRM1 VASN SHISA4 CENPT SIGMAR1 INTS15 PIK3R2 MGRN1 TSR3 NCOR2 ISOC2 KCTD17 GNAI2 RP11-343C2.11 XAB2 TRIP6 DRAP1 PWWP2B ARAF ENG DGCR2 RPUSD1

Transcription factor: HSF1 (heat shock transcription factor 1)
